lymphoproliferative syndrome 1
Xenopus tropicalis, Alliance of Genome Resources disease annotations

A lymphoproliferative syndrome characterized by autosomal recessive inheritance, early childhood onset of Epstein-Barr virus-associated immune dysregulation typically manifesting as lymphoma, lymphomatoid granulomatosis, hemophagocytic lymphohistiocytosis, Hodgkin disease, and-or hypogammaglobulinemia and that has material basis in homozygous mutation in the ITK gene on chromosome 5q32.

Identifier: DOID:0060707
Synonyms: EBV-associated lymphoproliferative syndrome, autosomal 1; ITK-RELATED DISORDER; LPFS1
Parent terms: is a autosomal recessive disease; is a lymphoproliferative syndrome
Evidence codes: IEA electronic annotation

Associated genes (1):
- itk (IL2-inducible T cell kinase): implicated via orthology, IEA based on ITK (Hsa)
